Organism: Homo sapiens
Source: Harmonizome dataset GO Biological Process Annotations 2025
Set type: biological process
Association: gene-biological process associations from curated gene annotations
Measurement: association by literature curation

Genes (23):
APLN, ARHGAP35, CAV1, COPS2, COPS3, CRIPTO3, ERBB4, FOXB1, GLI2, GPAT4, JAK2, NOTCH4, NRG1, OXTR, PRL, TBX3, TGFB3, VEGFA, WNT2, WNT3, WNT4, WNT7B, ZBTB7B

Gene list: mammary gland development
The process whose specific outcome is the progression of the mammary gland over time, from its formation to the mature structure. The mammary gland is a large compound sebaceous gland that in female mammals is modified to secrete milk. Its development starts with the formation of the mammary line and ends as the mature gland cycles between nursing and weaning stages. (Gene Ontology, GO_0030879)
Link: http://amigo.geneontology.org/amigo/term/GO:0030879
